Organism: Gallus gallus
Source: Gene Ontology annotations
Aspect: molecular function
Evidence codes: IBA biological aspect of ancestor; IEA electronic annotation

Genes annotated directly (3):
- FTSJ3 (FtsJ homolog 3): enables, IBA
- MRM1: enables, IBA
- WBSCR22 (Williams-Beuren syndrome chromosome region 22): enables, IEA; IBA

Further genes annotated to more specific terms (1):
MRM3

GO term: rRNA (guanine) methyltransferase activity
Catalysis of the reaction: S-adenosyl-L-methionine + rRNA = S-adenosyl-L-homocysteine + rRNA containing methylguanine.
Identifier: GO:0016435
Parent terms: is a rRNA methyltransferase activity
Child terms with annotated genes: rRNA (guanosine-2'-O-ribose)-methyltransferase activity (2)
